Brain_Jrgensen05_19genes
Homo sapiens, GeneSigDB

Table 2. Sequences from HG-U133B up regulated in the ventral tegmentum VT and DT refer to the average probe signal from ventral and dorsal tegmentum respectively  whereas the last column shows the change in expression as VT/DT. Sequences analyzed by Q-PCR in Fig. 4 are marked by an asterisk

Tissue: Brain
Study organism: Human
Platform: Affymetrix human genome U133 (HG-U133A and HG-133B)
Source paper: PMID 16473350, Table21

Genes (13):
- B4GALT6 (beta-1,4-galactosyltransferase 6)
- CBLN2 (cerebellin 2 precursor)
- CNTN1 (contactin 1)
- DAB1 (DAB adaptor protein 1)
- ELOVL3 (ELOVL fatty acid elongase 3)
- EPHA5 (EPH receptor A5)
- KCNIP4 (potassium voltage-gated channel interacting protein 4)
- LRRC3B (leucine rich repeat containing 3B)
- RP11-678P16.1
- SLC10A4 (solute carrier family 10 member 4)
- SLC2A13 (solute carrier family 2 member 13)
- TMCC3 (transmembrane and coiled-coil domain family 3)
- TOX2 (TOX high mobility group box family member 2)
